Organism: Bos taurus
Source: Gene Ontology annotations
Aspect: biological process
Evidence codes: IBA biological aspect of ancestor; IEA electronic annotation; ISS sequence or structural similarity

Genes annotated directly (6):
- CHD7 (chromodomain helicase DNA binding protein 7): involved in, IBA; IEA
- COX7B (cytochrome c oxidase subunit 7B): involved in, ISS
- DHX30 (DExH-box helicase 30): involved in, ISS
- ECRG4 (ECRG4 augurin precursor): involved in, IBA; ISS PMID:21349154
- EIF2B2 (eukaryotic translation initiation factor 2B subunit beta): involved in, ISS; IEA
- ELP3 (elongator acetyltransferase complex subunit 3): involved in, ISS

Genes annotated directly: involved in, IEA (28):
ALDH3A2 ALDH5A1 ARNT2 CNTNAP1 CNTNAP2 COL2A1 DCLK1 DCLK2 DCX DMBX1 DNER EIF2B3 EIF2B4 ID3 NHLH1 NHLH2 NRCAM PAX6 PROX2 PTPRZ1 RELN ROBO1 ROBO2 SEMA6B SHH
SPTBN1 THOC6 VPS13B

Genes annotated directly: involved in, IBA (31):
ACAN BCAN CAPG CYP26A1 CYP26B1 CYP26C1 EMX1 EMX2 GBA2 GSN HAPLN1 HAPLN4 HTT MARCKS MARCKSL1 MNX1 NCAN NOTO SCIN SMO SZT2 TPP1 VAX1 VAX2 VCAN
ZEB1 ZEB2 ZIC1 ZIC2 ZIC3 ZIC5

Further genes annotated to more specific terms (257):
A0A3Q1M683 A0AAA9SKG6 A0AAF6YHR7 ADGRG1 AGER AKIRIN2 AKNA AMIGO2 AMIGO3 ANAPC7 APOD AQP1 ARHGAP35 ASCL1 ATF2 ATF5 ATXN1 ATXN1L B4GALT6 BAG6 BGLAP BLOC1S2 BLOC1S6 BMP7 BPTF
BRINP1 BRINP3 C1H21orf91 C3 C5H12orf57 CADM4 CBLN1 CDK5 CDK5R1 CDK5R2 CEND1 CHD5 CHD8 CHRD CIC CKB CLDN3 CLN5 CLP1 CNTF CNTN1 CNTN5 COL3A1 CSF1R CUL4B
CX3CR1 CXCR4 DAB2IP DBX1 DCT DDIT4 DHX37 DIXDC1 DLL1 DRAXIN DSCAML1 ECE2 EFHC1 EGR2 EIF2B1 EIF2B5 EML1 EN1 EOMES EPHA4 EPHA7 EPHB2 FA2H FAIM2 FAT4
FEZF1 FOXB1 FOXC1 FOXG1 FOXJ1 FUT1 FXR1 GIT1 GIT2 GPR161 GRHL2 GRID2 GRN GSK3B GSX2 HES1 HESX1 HSPA5 HSPG2 HTR6 IER3IP1 IFNG INHBA JHY KDM4B
KIF14 KIF26A KIFBP LAMA1 LAMB1 LHX5 LHX6 LHX8 LMO4 LOC781679 LOXL3 LRP6 LRRK2 LSR MACROD2 MAG MAP2 MAST1 MATCAP1 MBOAT7 MCPH1 MEIS1 MEIS3 METTL14 MFSD2A
MGARP MIOS MYRF NARS1 NCAPG2 NDE1 NDEL1 NDUFS4 NEUROD1 NEUROD2 NEUROD4 NEUROG1 NEUROG2 NFIB NIPBL NKX2-6 NNAT NOG NOVA2 NPY NR3C1 NR4A2 NRP2 NRROS NTRK2
NUMB NUMBL OLIG1 OLIG2 OTX1 PAFAH1B1 PALS1 PBX1 PBX3 PBX4 PCDH18 PCM1 PDSS2 PHOX2A PHOX2B PKD1 PLP1 PLXNA1 PLXNA3 PLXNA4 PLXNB2 POU3F1 POU3F2 POU3F3 POU3F4
PPT1 PROP1 PROX1 PTCH1 PTF1A QARS1 QKI RAB18 RAB3GAP1 RAC1 RAPGEF2 RTN4 RTN4RL1 S100A9 S100B SALL1 SALL3 SCT SEMA3E SETD1A SEZ6 SEZ6L SEZ6L2 SHROOM4 SIN3A
SIX3 SLC1A1 SLC6A17 SLC6A4 SLC8A3 SLIT2 SMC2 SMC4 SMG9 SOX10 SOX11 SOX12 SOX14 SOX15 SOX21 SOX9 SPAST SPTBN4 SRGAP2 SSBP3 STAT3 SUN2 TAOK1 TBC1D23 TBR1
TBX20 TENM4 TFAP2A TGFB1 TIGD5 TMEM108 TMX2 TNFRSF1A TPPP TRAPPC9 TRNP1 TSKU TTBK2 TUBA1A UFC1 UFM1 UQCRQ UTP3 VIT VPS51 VPS54 VSTM5 WDR62 WNT1 WNT2
WNT2B WNT5A WNT7B ZDHHC16 ZNF335 ZNF365 ZPR1

GO term: central nervous system development
The process whose specific outcome is the progression of the central nervous system over time, from its formation to the mature structure. The central nervous system is the core nervous system that serves an integrating and coordinating function. In vertebrates it consists of the brain and spinal cord. In those invertebrates with a central nervous system it typically consists of a brain, cerebral ganglia and a nerve cord.
Identifier: GO:0007417
Synonyms: CNS development
Parent terms: is a system development; is a animal gross anatomical part developmental process; part of nervous system development
Child terms with annotated genes: ventral midline development (1); brain development (213); microglia differentiation (4); spinal cord development (19); central nervous system morphogenesis (3); central nervous system maturation (1); preganglionic parasympathetic fiber development (6); central nervous system neuron differentiation (54); astrocyte differentiation (14); oligodendrocyte differentiation (26); establishment of blood-brain barrier (3); vertebrate eye-specific patterning (1)
